# Liver-L1-T/NK

Organism: Homo sapiens
Source: Enrichr library Azimuth 2023
Set type: marker genes of a cell type
Resource: https://azimuth.hubmapconsortium.org/

Genes (9):
- CCL4 (C-C motif chemokine ligand 4)
- CD3D (CD3 delta subunit of T-cell receptor complex)
- CD69 (CD69 molecule)
- CST7 (cystatin F)
- GZMA (granzyme A)
- GZMK (granzyme K)
- IL7R (interleukin 7 receptor)
- KLRB1 (killer cell lectin like receptor B1)
- NKG7 (natural killer cell granule protein 7)
